Organism: Homo sapiens
Source: ChEA3 tissue library, brain
Content: genes co-expressed with the factor in samples of this tissue

Co-expressed genes (300):
PTBP2, MRPL42, TRA2A, DPPA4, CTC-250P20.1, TOR1AIP2, IL31, EPHA1, RP11-136I13.2, NUSAP1, RP11-598O8.1, IGKV2D-38, PARD6B, HSPA8P13, GS1-383H3.6, CTD-2062F14.2, PAN3, IKZF3, SINHCAF, STRN3, HNRNPA1P54, PTGIR, EMP2, ARRDC3, CTD-2014N11.2,
SKIL, ZFP42, TFAP2C, SET, MTF2, PGBD4, EIF2S3, TRIM59, THUMPD1, FANCD2, SAG, AC006483.5, MDM4, WTAP, OCLN, ZNF121, TGFBR1, TNFRSF9, BCL10, G2E3, DAAM1, KLRK1, SLC35A3, CHST5, CDKL1,
AC005237.2, KLRD1, UBE2W, SKIDA1, CCNC, ALG10B, CTD-2192J16.17, NUP155, CKS2, APELA, FGFR1OP2P1, H2BC12, SLC9A4, H2BC26, LRRC74B, G6PC1, RO60, PPM1N, EIF4E, PAFAH1B2, ANP32E, CA5A, SYT14, ZBTB8B, PPIAP1,
LCLAT1, HNRNPH1, KLLN, SACK1F, ZC3H11D, H4C14, PRIM2, TRIM72, CNEP1R1, MARVELD2, ZNF969P, KCNK6, ZNF26, MR1, PLEKHA3, ZNF850, FEZF1, RP11-307A17.2, MEIOC, KIR3DX1, TTK, ORC6, CNOT9, H4C6, NUGGC,
H2BC7, C2CD3, TMPRSS4, OPHN1, RP5-1000K24.2, NOG, ZNF835, SYF2P2, MCOLN2, H2BC8, HMGB2, PCDHA4, TLK1, RRP15, MARCKSL1P2, POU2F3, TMEM33, IREB2, HERC2P8, SLC25A45, ATP8B3, SLC25A16, EMX2, ZNF562, HERC2P5,
TMTC3, GNAI3, CBX5, ZNF433, SENP5, RP11-15G8.1, KIF23, LIN7C, ZNF101, MAPK1IP1L, ZNF286A, CLEC4C, ARID2, G3BP1, AC073065.3, C5AR2, DAW1, SPN, CFAP251, H3C8, AMD1P4, BARD1, MIER1, USP8, SPC24,
PDE6A, RNF125, TRPM7, FBXO48, MTO1, CCNB2, MZB1, HSD17B2, HSP90AA1, PHC3, SRGAP1, ZNF518B, ARIH1, ASPM, ZNF660, SLFN12L, GCNT2, TNRC6B, MAP1B, GLYATL1, ADIPOR1P2, CSNK1A1, GGT6, NHERF4, H3C6,
RP11-10O17.1, ZBTB8A, MTHFD2P1, DNMT3A, FFAR2, KIF20B, LCORL, CCNT1, NXNL2, TOB1, RIN2, BAG4, SMC2, H2BC15, H4C4, FAM76A, CYCSP11, INTS6, PARP15, ZNF19, TRAPPC2, SAR1A, PDCD4, PDK1, SCYL3,
MMS22L, EXOSC6, HSPA4, HCAR1, METTL21A, KLHL28, PDE3B, PIAS2, ZIC2, TIAL1, RP11-65E22.2, CHST12, SRP9, C4orf36, PRKCI, DCUN1D3, ZSCAN4, HSP90AB1, SHISAL2A, STIL, GCM1, AC093106.6, ZNF773, RAB21, TCF23,
N4BP2, BROX, CENPE, TMEM209, DCDC1, NANOG, ZFP82, DCAF16, CLN5, RP11-358L22.2, RAP2C, CFAP69, DCUN1D1, DHX36, FLVCR1, ZC3H12D, DCP2, H4C13, BCDIN3D, CATSPERG, REST, RPL21P28, CIROZ, KLHL7, SPIB,
ZBTB10, GPR85, H2BC17, KLK11, NDE1P2, SLC25A48, MTCO1P17, C6orf132, TAF8, CYSLTR1, DCUN1D4, HLA-DQA1, RP11-646I6.3, CSPG4P12, TMEM41B, EPPIN, ARL5B, EIF3E, ZNF557, TMPO, H4C15, RP11-43P5.1, SRSF10, PTPN7, H2BC9,
AURKA, KCNE4, RP11-153M7.3, CDK1, USHBP1, CEP152, RPS23P5, ASB3, APOBEC3G, ZNF716, WDR36, LDHAL6CP, IYD, ESR2, BBIP1, SLC39A10, STAG2, DNASE1L3, RP11-153I24.5, RAB8B, H2BC18, H2BC10, PHF6, XKR5, ITK

Transcription factor: DR1 (down-regulator of transcription 1)
